TG(14:1(9Z)/20:3n6/22:1(13Z))
Homo sapiens, Harmonizome dataset HMDB Metabolites of Enzymes

Link: http://www.hmdb.ca/metabolites/HMDB48144
Set type: metabolite
Association: protein-metabolite associations by manual literature curation
Measurement: association by literature curation

Genes (34):
APOA1, APOA4, APOA5, APOB, APOC3, APOE, CD36, CEL, CES1, CETP, CPT1A, CPT1B, CPT2, DGAT1, DGAT2, LIPA, LIPC, LIPE, LIPF, LIPG, LPL, MGLL, MOGAT1, MOGAT2, MOGAT3,
MTTP, P4HB, PLB1, PNLIP, PNLIPRP1, PNLIPRP2, PNPLA3, PNPLA4, SLC27A1
